Organism: Homo sapiens
Source: miEAA, NPInter precursor

microRNAs (26):
- hsa-mir-222
- hsa-mir-148b
- hsa-mir-122
- hsa-mir-107
- hsa-mir-448
- hsa-mir-216b
- hsa-mir-6807
- hsa-mir-181d
- hsa-mir-206
- hsa-mir-101-1
- hsa-mir-30c-1
- hsa-mir-29c
- hsa-mir-196a-2
- hsa-mir-194-2
- hsa-mir-421
- hsa-mir-148a
- hsa-mir-411
- hsa-mir-98
- hsa-mir-320a
- hsa-mir-191
- hsa-mir-150
- hsa-mir-32
- hsa-mir-24-1
- hsa-mir-181c
- hsa-mir-6766
- hsa-mir-6838

microRNA set: NEAT1
